myo-inositol transmembrane transporter activity
Gallus gallus, Gene Ontology annotations

Enables the transfer of myo-inositol from one side of a membrane to the other. Myo-inositol is 1,2,3,4,5/4,6-cyclohexanehexol, a growth factor for animals and microorganisms.

Identifier: GO:0005365
Synonyms: vitamin Bh transporter activity
Parent terms: is a polyol transmembrane transporter activity
Child terms with annotated genes: myo-inositol:proton symporter activity (1); myo-inositol:sodium symporter activity (1)
Aspect: molecular function
Evidence codes: IBA biological aspect of ancestor; IEA electronic annotation

Genes annotated directly (1):
- SLC5A11 (solute carrier family 5 member 11): enables, IBA; IEA

Further genes annotated to more specific terms (2):
SLC5A3, SLC2A13
